porphobilinogen synthase activity
Homo sapiens, Gene Ontology annotations

Catalysis of the reaction: 2 5-aminolevulinate = 2 H2O + H+ + porphobilinogen.

Identifier: GO:0004655
Synonyms: aminolevulinate dehydratase activity; delta-aminolevulinic acid dehydratase activity
Parent terms: is a hydro-lyase activity
Aspect: molecular function
Evidence codes: EXP inferred from experiment; IBA biological aspect of ancestor; IDA direct assay; IEA electronic annotation; TAS traceable author statement

Genes annotated directly (1):
- ALAD (aminolevulinate dehydratase): enables, IDA PMID:11032836; EXP PMID:12897770; EXP PMID:19812033; TAS PMID:3463993; 3 more
